Pathway: AICA-Ribosiduria
Species: Homo sapiens
Database: PathWhiz, Enrichment Map gene sets
Identifier: PW000082

Genes (37):
GUCY1B1, APRT, ENTPD5, PPAT, DGUOK, RRM2, GUK1, ITPA, IMPDH1, ATAD1, ADSS2, ATIC, ADSL, NUDT2, NME6, NUDT5, PNP, HPRT1, RRM1, GART, ADCY2, PDE4D, TXN, XDH, AK1,
GUCY1A2, GMPS, GDA, AMPD1, ENTPD8, ADA, PFAS, NT5C2, PDE10A, PAICS, GMPR, PRPS1L1
